duodenal juice
Homo sapiens, Harmonizome dataset TISSUES Text-mining Tissue Protein Expression Evidence Scores

Set type: tissue
Association: protein-tissue associations from automated text-mining of biomedical literature
Measurement: association by text-mining

Genes (60):
TMPRSS15, CBLIF, CCK, PNLIP, CELA1, LTF, CELA3B, CPLX2, TCN1, LAP3, GAST, CEL, REG1B, ALPI, ALPG, ALPL, ALPP, ATP12A, ATP4A, KRAS, CLPS, CSN1S1, LALBA, PLA2G1B, CD79A,
CPA6, HEBP1, CLPP, CPB1, REG1A, ALB, GRP, SNHG12, PPY, MGLL, F13A1, MLN, S100P, DMRTA1, SST, GGH, DHRS9, ANPEP, POU2F3, NRAS, SRPX2, BBS2, HSPA9, PYY, SPINK1,
PRSS1, AMY2A, INS, DNASE1, SLPI, STC1, GIP, RNASEH2A, HNF1B, HRAS
